POU2F1 (mouse)
Mus musculus, Enrichr library TRANSFAC and JASPAR PWMs

Set type: genes with a predicted binding motif of a transcription factor near the promoter
Resource: http://jaspar.genereg.net/html/DOWNLOAD/

Genes (1731):
Marchf11 1110004F10Rik 1700001F09Rik 1700034E13Rik 2300009A05Rik 2310002L09Rik 2310057J18Rik 2510009E07Rik 2610008E11Rik 3300002I08Rik 4930453N24Rik 4930503B20Rik 4930596D02Rik 4933436I01Rik A530064D06RIK A630001G21Rik A630073D07Rik Abcb1a Abcc6 Abcd4 Abcg5 Abhd17a Abtb2 Acadl Accs
Ackr1 Ccr9 Acot4 Acoxl Acp2 Acp3 Actbl2 Actrt1 Adamts19 Adamts6 Adar Adcy6 Adgrb2 Adgrb3 Adgrl2 Adgrl4 Adhfe1 Adnp2 Adtrp Aebp2 Aff1 Aff2 Afp Agbl1 Agbl2
Aggf1 Agtr1a Ahcy Ahi1 AI316807 AI747448 AIM1 Aimp1 Akain1 Akap14 Aknad1 Akr1c21 Akr1e1 Alas2 Alb Alcam Aldh1a1 Aldh1a7 Alk Alkbh8 Amer1 Anapc5 Ank3 Ankk1 Ankrd37
Anks1b Anks4b Ankub1 Antxr2 Anxa10 Anxa11 Aopep Aox4 Ap4b1 Apcs Apol11a Apol11b Apol7a Aqp2 Arfip1 Arhgap18 Arhgef25 Arhgef38 Arid2 Arid3b Arl6 Arpp21 Arsa Art1 Art5
Asb1 Asb11 Asb13 Asb17 Asb4 Asb8 Asb9 Ascl3 Ash2l Asnsd1 Atf7ip Atf7ip2 Atg4a Atoh8 Atp2a2 Atp6v0a4 Atp6v1h Atp8a2 Atxn7 AU018829 Aunip AW146154 B3gnt5 Baalc Bbox1
BC005561 BC014805 BC018242 BC019943 BC030500 BC061237 Bcar3 Bcat1 Bckdk Bco2 Becn1 Bend3 Bend4 Bet1 Bhmt2 Bid Bin1 Blk Blnk Bmp10 Bod1l Brpf3 Brsk1 Bsph1 Bspry
Btbd35f10 Btbd35f11 Btbd35f12 Btbd35f14 Btbd35f17 Btbd35f18 Btbd35f2 Btbd35f20 Btbd35f28 Btbd35f4 Btbd35f5 Btbd35f7 Btc Btf3l4 Btnl2 Btnl9 C1qtnf1 C1qtnf7 C1ra C1rl C2cd4a C8b Ca13 Cabcoco1 Cables2
Cacna1c Cadm1 Calhm4 Calhm6 Canx Capn3 Card10 Casp7 Cast Cbr3 Ccdc13 Ccdc169 Ccdc17 Ccdc179 Ccdc51 Ccdc90b Ccl27a Ccl27al Ccl27b Ccm2 Ccn1 Ccnd1 Ccng2 Ccnjl Ccr5
Ccz1 Cd180 Cd1d2 Cd209c Cd22 Cd28 Cd40lg Cd53 Cd80 Cd83 Cd96 Cdc6 Cdh12 Cdh17 Cdh2 Cdh7 Cdh8 Cdk16 Cdk2 Cdkl1 Cdx1 Cdx2 Cdx4 Ceacam11 Ceacam12
Ceacam13 Ceacam16 Cenpo Cenpq Cenpv Cep41 Cerkl Ces1g Cfap53 Cfap58 Cfap68 Cfap73 Cfhr1 Chac2 Chchd1 Chia1 Chordc1 Chst10 Chst13 Chst9 Cidea Cimap1b Cimap3 Clca1 Clca4c-ps
Cldn34a Cldn34b2 Cldn34b4 Cldn8 Clec12a Clec2h Clec2i Clec4a2 Clec4b1 Clec4n Clic6 Clint1 Clip2 Cln5 Clvs2 Cmbl Cmtm2b Cnga1 Cngb3 Cnnm4 Cnot6l Cntn4 Cntnap2 Coa6 Cog6
Col19a1 Col25a1 Col3a1 Col5a2 Col6a2 Col9a2 Coq3 Cox7c Cpne3 Cpsf4l Cpsf6 Cracd Crb1 Crct1 Creb3 Cript Cripto Crisp3 Crlf2 Crocc Cryz Cryzl1 Csf2rb Csf2rb2 Csgalnact1
Csmd3 Csn1s1 Csn1s2a Cstf3 Ctnna3 Ctnnbl1 Cts8 Ctsg Ctso Cubn Cuzd1 Cxcl16 Cxcr3 Cxcr4 Cxxc1 Cxxc4 Cyfip2 Cyp1b1 Cyp20a1 Cyp27a1 Cyp2ab1 Cyp2b23 Cyp2d34 Cyp2j6 Cyp2j8
Cyp3a13 D030056L22Rik Dab2 Dapk1 Dbt Dcaf17 Dck Dclk1 Dclre1c Dcn Dcstamp Dcun1d5 Ddx17 Ddx3y Defb21 Defb26 Defb28 Defb3 Defb34 Defb35 Defb36 Defb46 Defb5 Defb6 Defb7
Defb9 Depdc1a Derl2 Deup1 Dgkb Dhrs9 Dhx36 Dhx38 Dhx40 Dlc1 Dleu7 Dlgap1 Dlk1 Dll1 Dlx3 Dmtf1l Dna2 Dnah5 Dnah7b Dnajb9 Dnajc1 Dnajc18 Dnajc28 Dpf2 Dppa3
Dpt Dpysl2 Dpysl3 Dpysl4 Drc11l Drc2 Duox1 Duox2 Duoxa2 Dusp15 Dynlt1b Dynlt1c Dynlt1f E2f3 E2f4 Eda2r Efcab10 Efemp1 Efnb1 Egln2 Egln3 Ehf Eid1 Eif1ax Eif2a
Eif2b5 Elavl4 Elovl7 Endou Enpp2 Entpd1 Epb41l4b Epb42 Epgn Ephx4 Ermn Esp1 Esp23 Esp34 Esyt2 EU599041 Eva1b Evl Evx1 Exo1 Exoc1 Exoc3l Eya1 F2rl1 F8
F830045P16Rik F9 Fa2h Fam110d Fam117a Fam135b Fam13a Fam162b Fam170b Fam174a Fam236f Fam47e Fam98a Farsb Fastkd1 Fbh1 Fbxl3 Fbxo16 Fbxo21 Fbxo48 Fbxw16 Fbxw17 Fcna Fcrl2 Fem1b
Ffar3 Fgd3 Fgl2 Fhip1a Fhip2a Ficd Fign Fiz1 Fkbp5 Flad1 Flg2 Fmo13 Fmo5 Fnd3c2 Fntb Folh1 Fpr1 Frem1 Fsd2 Fsip1 Fundc2 Fv1 Fzd2 Gabra6 Gabrg1
Gabrp Gabrr2 Gadd45a Gadd45g Galnt1 Gas2 Gask1b Gatad1 Gatb Gatd3a Gbp11 Gbp2 Gcnt2 Gcnt3 Gdap1 Gemin7 Gfi1b Gga2 Ghitm Gimap1 Gimap9 Gjd4 Glipr1 Glipr1l1 Glt6d2
Glyat Gm10058 Gm10096 Gm10136 Gm10147 Gm10230 Gm10375 Gm10406 Gm10486 Gm10487 Gm10488 Gm13271 Gm14525 GM14548 Gm14632 Gm14743 Gm14819 Gm15091 Gm16367 Gm16405 Gm16430 Gm1993 Gm2012 Gm2030 Gm2663
Gm2897 Gm3696 Gm381 Gm4297 Gm4836 Gm5124 Gm5168 Gm5169 Gm525 Gm5409 Gm5464 Gm5591 Gm5934 Gm5935 Gm6121 Gm6222 Gm6760 Gm6813 Gm6985 Gm826 Gm94 GMCL1L Gnb2 Gng12 Gng7
Golgb1 Golph3l Gorab Gpat4 Gpm6a Gpm6b Gpr19 Gpr21 Gpr34 Gpr52 Gpr65 Gprin1 Gpx6 Gramd2a Grcc10 Grid2ip Grm5 Gsdmc Gsdmc3 Gsdmc4 Gsdmd Gse1 Gskip Gtf2a2 Gtf2h1
Gtf3c3 Gucd1 Gucy1b2 Gvin1 Gxylt1 Gzmf H1f2 H1f7 H1f9 H2-M10.3 H2-M10.5 H2-M11 H2-T10 H2-T23 H2ac20 H2ac22 H2ac25 H2ac4 H2ac6 H2ac8 H2al3 H2az2 H2bc1 H2bc12 H2bc14
H2bc18 H2bc21 H2bc26 H2bc3 H2bc4 H2bc8 H3c2 H3c3 H3f3b H4c11 H60b Habp2 Haus7 Havcr1 Hbb-bs Hdac9 Hebp1 Hecw1 Hipk2 Hlcs Hmx2 Hnf1b Hnf4g Hoatz Homez
Hp1bp3 Hpgds Hras Hspe1 Hunk Huwe1 Iars2 Icos Idua Ifi208 Ifi213 Ifi27l2b Ifi44l Ifit1bl1 Ifit3b Ifna12 Ifna16 Ifnar2 Ifngr2 Ift46 Ift52 Igf1 Il12b Il19 Il1rn
Il22 Il22b Il23a Il25 Il31ra Il33 Il36a Il6st Impa2 Impact Impg2 Inhba Insl6 Intu Iqub Irs3 Itga11 Itga9 Itgb3bp Itgbl1 Itih4 Itm2c Itpr3 Itsn1 Jaml
Kansl1l Kansl3 Kbtbd11 Kbtbd8 Kcna6 Kcnab2 Kcnb2 Kcnd3 Kcnh4 Kcnj15 Kcnk13 Kcnmb2 Kcnq1 Kcns3 Kctd4 Kctd5 Kctd9 Kdm3a Keap1 Kera Kif20a Kif6 Kir3dl1 Klhl15 Klhl20
Klhl8 Klk1b22 Klra2 Klra21 Klra8 Klrb1b Klri2 Kmt5c Kncn Krt222 Krt32 Krt39 Krtap13-1 Krtap16-3 Krtap3-1 Krtap31-3 Krtap4-27 Krtap4-9 Krtap6-1 Krtap6-3 Krtap9-21 Krtdap Kynu Lamp5 Lamtor5
Layn Lca5l Lce1d Lce6a Lcor Ldb2 Ldhal6b Lekr1 Letm1 Lgr4 LHFP Lhfpl5 Lhx6 Limd1 Lin7b Lipf Liph Lipk Litaf Lmo3 Lmo4 LOC100040223 LOC100048884 LOC100048885 LOC100504232
LOC100504323 Lpar6 Lpcat1 Lpcat2b Lpl Lpp Lrch4 Lrrc23 Lrrc28 Lsm12 Lsm14a Lsmem1 Lum Lurap1l Ly96 Lyn M6pr Mageb16 Mageb18 Mageb4 Man1c1 Map2k4 Map3k2 Mapk14 Mapk8
Mavs Mblac2 Mbnl2 Mcpt1 Mcpt2 Mcpt8 Mecr Med16 Mef2b Mefv Meig1 Melk Metrn Mettl17 Mettl23 Mfap3l Mff Mgat4c Mid1 Mindy1 Mindy2 Mios Mis18a Mllt3 Mmaa
Mmp11 Mmp28 Mnt Mob1b Mocs2 Mog Mon1a Morn3 Mppe1 Mrgprb1 Mrgprb3 Mrgprb5 Mrm2 Mrpl22 Mrpl42 Mrpl48 Mrps18c Mrps6 Mrtfb Ms4a20 Ms4a4c Pip Mterf4 Mtg1 Mtmr1
Mtnr1a Mto1 Mtpap Mtrex Mtrf1l Mup13 Mup17 Mup19 Mup2 Mup15 Mup7 Mup9 Myh13 Myh8 Myl12b Myo1c Nmi Myoc Myocos Myt1l Mzt1 Naip5 Naip7 Nap1l2 Nat8f5 Nck1
Ncoa4 Ncoa6 Ndp Ndufa12 Ndufs4 Ndufs6 Nek9 Nelfb Neurod4 Nexn Nf1 Nfia Nfyc Nhej1 Nhsl1 Nipsnap3a Nit2 Nkpd1 Nlk Nlrp1a Nol4 Nox1 Nox4 Nphp4 Npm2
Nr6a1 Nras Nrg3 Nsmce3 Nsmce4a Nsun3 Nsun6 Nubpl Nup205 Nup43 Nutm2 Nvl Oas1h Obp1a Ociad2 Odaph Olah Olfm3 Olfml2a OLFR64 Olfr900 Omg Oosp1 Oprm1 Or10a2
Or10a4 Or10ad1 Or10ag56 Or10d1 Or10d3 Or10d4 Or10d4b Or10d4c Or10d5 Or10g3b Or10g9 Or10g9b Or10h1 Or10h1b Or10h28 Or10q1 Or10v9 Or10w1 Or11g26 Or11h4b Or11h6 Or11q2 Or12d12 Or12d13 Or12d15
Or12d17 Or12e10 Or13a1 Or13a25 Or13a28 Or14a258 Or14a260 Or1aa2 Or1b1 Or1e19 Or1e26 Or1e31 Or1e33 Or1e34 Or1f19 Or1j15 Or1j17 Or1j4 Or1l4 Or1l8 Or1n1b Or1n2 Or2a20 Or2ag15 Or2ag18
Or2ag2 Or2ag2b Or2ah1 Or2b4 Or2b7 Or2d3b Or2d4 Or2j3 Or2l5 Or2m13 Or2t1 Or2t47 Or2t48 Or2w1 Or2y12 Or2y1e Or4a27 Or4a39 Or4a47 Or4a66 Or4a67 Or4a76 Or4a79 Or4a80 Or4c1
Or4c100 Or4c105 Or4c111 Or4c113 Or4c3d Or4d1 Or4d6 Or4e5 Or4f14d Or4f4b Or4f57 Or4k2 Or4k35 Or4k37 Or4k44 Or4k45 Or4k49 Or4m1 Or4n5 Or4p23 Or4s2b Or4z4 Or51a7 Or51a8 Or51af1
Or51b4 Or51b6 Or51f23 Or51f23b Or51h1 Or51r1 Or51s1 Or51v14 Or52a33 Or52ab4 Or52ae7 Or52ae9 Or52b1 Or52e18 Or52e19 Or52e3 Or52n2 Or52n20 Or52n3 Or52p1 Or52r1b Or52s1 Or56b1 Or56b1b Or5ac16
Or5ac17 Or5af1 Or5ak20 Or5ak24 Or5al6 Or5an1 Or5an11 Or5aq1 Or5as1 Or5b107 Or5b116 Or5b118 Or5b119 Or5b120 Or5b24 Or5b95 Or5b98 Or5b99 Or5d14 Or5d16 Or5d18 Or5d38 Or5d41 Or5d46 Or5h18
Or5h23 Or5h25 Or5j1 Or5k1b Or5k8 Or5m11 Or5m5 Or5m8 Or5m9 Or5m9b Or5p1 Or5p5 Or5w1b Or5w20 Or6b3 Or6b6 Or6b9 Or6c203 Or6c204 Or6c214 Or6c216 Or6c33 Or6c38 Or6c5c Or6c6
Or6c6c Or6f1 Or7c70 Or7c74 Or7e168 Or7e169 Or7g21 Or7g25 Or8b12b Or8b39 Or8b42 Or8b46 Or8b55 Or8c11 Or8c16 Or8c8 Or8g24 Or8g30 Or8g32 Or8g33 Or8g34 Or8g35 Or8g37 Or8h8 Or8k21
Or8k22 Or8k30 Or8k32 Or8k33 Or8k35 Or8k3b Or8u9 Or9g19 Or9g8 Or9i1 Or9k7 Or9s18 ORF61 Osbpl6 Oscar Otol1 Otor Otud6a Otx2 Oxsm Pak5 Palmd Papss1 Paqr3 Pard3
Pard3b Parp11 Parp2 Pate11 Pate12 Pate14 Pate6 Patj Pax6 Pcdh8 Pcdha3 Pcdha9 Pcdhb1 Pcdhb7 Pcdhga4 Pced1b Pcnt Pcsk2 Pcyt1b Pde1c Pde5a Pde7a Pdha1 Pdia5 Pdlim5
Pdzd2 Pdzph1 Pea15a Peg3 Pfkfb1 Pgap6 Pgm2l1 Pgr15l Phactr1 Phf6 Phldb2 Phox2b Pi4kb Pigb Pigt Pih1d2 Pik3c2b Pilrb1 Pim2 Pin1rt1 Pir Pira11 Pira4 Pira7 Plcd3
Plch1 Plcl2 Pld5 Plekha6 Plekhg2 Plekhh1 Plet1 Plpp4 Plxdc2 Ccn3 Pmaip1 Pnldc1 Pnma5 Pof1b Poldip3 Polm Rbp7 Polr2j Pomt2 Pop7 Porcn Pou2af2 Pou2f1 Pou2f3 Pou3f4
Pparg Ppip5k1 Ppm1b Ppp1r12c Ppp1r15b Ppp1r35 Ppp1r3g Ppp2r3d Pramel22 Pramel6 Prex2 Prkacb Prkcb Prl2a1 Prl3d1 Prl4a1 Prl6a1 Prmt9 Prox2 Prr11 Prr19 Prr23a4 Prr5l Prrc2a Prrg4
Prrt3 Prrx1 Prss16 Prss40 Prune1 Psmd13 Psmd6 Psmg3 Ptch2 Ptges2 Ptpra Ptprc Ptprh Pwp1 Pwp2 Pwwp3b Rab18 Rab26 Rab39b Rab3c Rab4a Ralyl Rapgef1 Rapgef4 Rasgef1b
Rasgrf2 Rassf8 Rbfox2 Rbm10 Rbm11 Rbm3 Rbm47 Rbmx2 RBMY1A1 Rcn1 Rcbtb1 Rcn2 Rdh11 Rec8 Reg2 Reg3a Reg3d Reg3g Rel Rerg Rergl Resp18 Retn Retsat Rfx6
Rgr Rgs2 Rgs22 Rgs4 Rgs6 Rhag Rhox2f Rhox2g Rhox3a Rhox3h Ripor2 Rit2 Rlf Rln1 Rmnd1 Rnf141 Rnf144a Rnf167 Rnf17 Rnf183 Snurf Rnf44 Rogdi Rp9 Rpl23
Rpl28 Rpl32l Rps4x Rps6kl1 Rpsa Rras Rsad2 Rsph4a Rtl8a Rtn1 Rtp4 Runx2 Ryr3 Saa4 Sall3 Samd3 Samd4 Samt4 Sash3 Satb1 Saxo2 Scaf1 Scai Scd4 Scgb2b24
Schip1 Scin Scyl3 Sdhaf3 Sec13 Sec24d Sec61a2 Sec61g Senp6 Sephs1 Sla Serinc1 Serpina3c Serpina3j Serpina9 Serpinb12 Serpinb3b Serpinb3c Sertad4 Sesn3 Sfrp2 Sftpd Sgcz Sgk1 Sgk3
Sgms1 Sgo2a Spp1 Sh3bgrl Sh3gl3 Shc1 Shf Shisa7 Shroom3 Siah3 Sinhcaf Sirt3 Ska2 Ska3 Skida1 Skint10 Skint11 Skint8 Slc12a2 Slc13a5 Slc16a9 Slc19a3 Slc22a16 Slc25a12 Slc25a26
Slc25a43 Slc2a9 Slc35a1 Slc35a2 Slc35g1 Slc35g2 Slc38a3 Slc38a5 Slc39a11 Slc39a9 Slc4a11 Slc5a3 Slc5a9 Slc61a1 Slc7a11 Slc9a2 Slc9a9 Slco6b1 Slf1 Slfn1 Slfn4 Slx Slxl1 Smad2 Smim17
Smlr1 Smpd3 Snap25 Snap29 Sncaip Sned1 Snrpc Snrpd2 Snrpn Snx20 Snx31 Sobp Sorbs1 Sos1 Sowahb Sp8 Spaca5 Spag9 Spata31e2 Spata31e5 Sphkap Spin1 Spink5 Spinkl Spmip8
Spmip9 Spout1 Spr Sprr2e Sprr2h Sprr2i Sprr2k Sprr3 Sprr4 Spryd7 Sptlc1 Srp19 Srsf12 Srsf5 Ssh2 Ssty1 St18 St6galnac5 St8sia5 Stac2 Stat4 Stk31 Ston2 Stox2 Stradb
Stx3 Stx6 Stx7 Stxbp2 Suclg2 Sucnr1 Sugp2 Sult3a1 Sult6b2 Sval2 Svep1 Swap70 Sycp3 Syna Synpr Sytl2 Taar3 Taar8c Tab3 Tacc2 Tacr2 Taf9b Tas2r102 Tas2r106 Tas2r108
Tas2r116 Tas2r117 Tas2r118 Tas2r121 Tas2r123 Tas2r125 Tas2r126 Tas2r130 Tas2r134 Tas2r135 Tas2r137 Tas2r139 Tas2r144 Tbc1d10a Tbc1d32 Tbc1d8b Tbck Tceal7 Tcp11 Tcstv1a Tdpoz1 Tdpoz8 Tdpoz9 Tek Terf1
Tesl1 Tex14 Tex26 Tex47 Tex50 Tex56 Thra Tie1 Tlk1 Tll2 Tln1 Tm2d3 Tm9sf5 Tmbim7 Tmed11 Tmem100 Tmem108 Tmem117 Tmem150c Tmem164 Tmem192 Tmem220 Tmem236 Tmem260 TMEM28
Tmem39a Tmem50b Tmem62 Tmprss3 Tmprss7 Tmsb4x Tmx4 Tnfaip6 Tnr Tom1 Tor2a Tpbg Tpbpa Tpbpb Tpgs2 Tph2 Tpm1 Tppp Traf3ip2 Traf6 Trdn Treml6 Trim2 Trim30a Trim30d
Trim31 Trim34a Trim40 Trim43a Trim43b Trim60 Trim61 Triobp Trmt11 Trnt1 Trp53inp2 Trp63 Trpm8 Tsc22d3 Tsga10 Tsku Tspan13 Tspan8 Ttc17 Ttc22 Ttc23 Ttc29 Ttc4 Txk Txndc12
Txnl4b Tyw2 Uba1 Ubald1 Ube2s Ubp1 Ubtd2 Ucma Ufl1 Ugt1a9 Ugt2a1 Ugt2a3 Ugt2b1 Uimc1 Ulbp1 Unc13a Upk3a Uprt Usp28 Usp44 Usp6nl Usp8 V1rd18 V1rd19 Vegfd
Vma21 Vmn1r11 Vmn1r12 Vmn1r126 Vmn1r15 Vmn1r167 Vmn1r191 Vmn1r197 Vmn1r199 Vmn1r202 Vmn1r213 Vmn1r216 Vmn1r219 Vmn1r220 Vmn1r231 Vmn1r233 Vmn1r236 Vmn1r246 Vmn1r25 Vmn1r256 Vmn1r257 Vmn1r27 Vmn1r40 Vmn1r43 Vmn1r45
Vmn1r68 Vmn1r69 Vmn1r70 Vmn1r73 Vmn1r76 Vmn1r80 Vmn1r81 Vmn1r85 Vmn1r86 Vmn1r88 Vmn2r104 Vmn2r107 Vmn2r121 Vmn2r17 Vmn2r20 Vmn2r21 Vmn2r22 Vmn2r28 Vmn2r30 Vmn2r34 Vmn2r35 Vmn2r37 Vmn2r42 Vmn2r45 Vmn2r47
Vmn2r49 Vmn2r74 Vmn2r75 Vmn2r80 Vmn2r81 Vmn2r82 Vmn2r83 Vmn2r94 Vmn2r99 Vnn3 Vpreb3 Vps45 Vrk2 Vsig2 Vta1 Vwc2 Vwc2l Wars2 Washc4 Wdfy3 Wdr17 Wdr20 Wdr41 Wdr7 Wdr70
Wnt8b Xaf1 Xpr1 Ylpm1 Ypel3 Ythdf3 Zbtb18 Zbtb20 Zbtb33 Zbtb38 Zbtb6 Zc2hc1b Zc3h15 Zcchc17 Zcchc18 Zeb2 Zfand2b Zfc3h1 Zfhx4 Zfp1 Zfp1004 Zfp1005 Zfp112 Zfp120 Zfp219
Zfp26 Zfp263 Zfp286 Zfp345 Zfp40 Zfp428 Zfp488 Zfp524 Zfp566 Zfp652 Zfp658 Zfp72 Zfp781a Zfp804b Zfp811 Zfp830 Zfp831 Zfp87 Zfp936 Zfp946 Zfp964 Zfy1 Zfyve16 Zhx1 Zic3
Znrf3 Zranb1 Zscan26 Zscan30 Zscan4f
